# 533 min post first-cleavage Ce

Organism: Caenorhabditis elegans
Source: WormBase development annotations

The time period encompassing the 533rd minute post first cleavage at 20 Centigrade with respect to Sulston's lineage tree.

Genes expressed at this stage: WBPaper00040986 (56):
alr-1, ama-1, attf-4, C25D7.10, C50F7.5, cdc-5L, ceh-16, ceh-21, ceh-41, ceh-43, ceh-6, cep-1, cnd-1, dhhc-10, die-1, dsl-1, egl-27, egl-5, elt-1, elt-6, eor-1, F21D5.9, fkh-4, gadr-1, ges-1,
glp-1, lin-26, lin-39, lsy-27, mab-5, madf-10, mnm-2, moe-3, myrf-2, nfyb-1, nhr-171, nhr-23, nhr-25, nhr-49, nhr-68, nhr-69, pal-1, pgp-3, pha-4, R144.3, rad-54.L2, rbm-26, saeg-2, sdz-28, sup-37,
swsn-7, tbx-8, tps-2, ttx-3, unc-130, zip-8

Identifier: WBls:0000644
Parent terms: is a occurrent; is a C. elegans life stage occurring during 3-fold embryo; part of 3-fold embryo Ce
